Organism: Homo sapiens
Source: ChEA3, GTEx co-expression library
Content: the 300 genes whose expression follows the factor's most closely across GTEx samples

Co-expressed genes (300):
MAGEA6 MAGEA1 MAGEA3 MAGEC2 MAGEA4 PASD1 MAGEC1 MAGEB2 DMRT1 CTCFL ESX1 LUZP4 TFDP3 PRAME PPP4R3C TKTL1 MAGEB1 ACTL8 DCAF4L1 MAGEB6 RBMXL3 ANHX DCAF4L2 TSPYL6 TOPAZ1
SSX3 TRPC5OS PAGE1 CST9L PAGE5 MAGEB3 DAZL TAF7L FMR1NB C19orf84 CHEK2P2 SMC1B DCAF8L1 SPO11 TRIM60 PIWIL2 SYCP3 FATE1 MAGEB10 KIAA1210 SAGE1 MEIOSIN MAGEB4 NANOS2 C18orf63
TRIM71 FOXR2 DCAF12L1 DPEP3 DEFB119 ASZ1 TEX101 PRR23A PRND OOSP2 SYCP1 DEFB123 TDRD1 FBXO47 CCNB3 TSPY2 CCDC172 MORC1 PRDM9 SEPTIN14 RNF17 MAGEA11 ZCWPW1 LINC01148 DMRTC2
TDRG1 MEIOB ISYNA1 EPPIN GLUD2 SSX1 LINC01019 TEX14 RBM46 FOXR1 STAG3 RTL9 VCX3A RAD51AP2 STK31 DPPA2 ASB9 C5orf47 ZNF541 PRR23B HORMAD1 TDRD12 MAGEA10 RBM44 MAJIN
TERB1 SLC52A3 DDX43 PAGE2 NR6A1 DDX4 PHF8 MAGEB16 GSTM3 CMTR1 TEX19 LIN28B ANKRD31 TSPY1 SLC25A31 PNMA6E TDRD5 MAGEA12 EZHIP DMRTB1 WFDC6 FKBP6 MOV10L1 LINC01647 REEP6
ZNF560 KDM1A HERC5 CCDC73 STRN4 VCX2 TOMM34 GSC2 HENMT1 KDM5B SUPT5H HORMAD2 EID3 NXF3 PRRC2A NUP188 BTBD18 TUBB4B ZNF729 CT55 REDIC1 SYCP2 KEL BUD23 NPAP1
FAM9A LINC00564 WNK3 GAGE1 SYNGR4 RAD9B INCA1 VCX3B SERPINA5 NAA11 DCAF8L2 XAGE5 OTUD6A KASH5 TEX30 KIF24 IFI27L1 PRDM7 MEIOC LINC01206 HSF2BP IHO1 RBMXL2 XRCC6 LINC02116
SPATA22 LINC01511 SBNO1 WDR62 KCTD19 BAG6 IFT122 MEX3B SENP1 PPM1G PRR19 GGA1 PSMA8 TSPY10 CT47B1 KRABD1 H2BC1 SCAND3 ADAD2 MRGBP PRSS38 LINC01947 MAEL SAP130 TESMIN
LINC01838 DNAJC5G LINC00837 EXD1 HMGN5 TDRD9 C2orf78 SYCE1 SPDYA SHOC1 PIWIL1 ZPBP2 PHF7 TCAM1P ZNF473 TSPYL5 LINC01692 TEX15 GPR137 TUBA3D TKTL2 BOLL CCDC158 NUP210L RAD17
SLC25A3P1 GDPD4 NLRP4 LDHAL6B CETN3 KDM4D SAYSD1 AURKC DNAH8 C5orf58 CCT2 TBX22 TGIF2LY CRYGC FBRS LINC00567 RBMY2FP DSCR8 LINC00879 HSF5 REXO5 SYCE2 COX8C PKMYT1 SYCE3
TUBA3C LINC01606 BRD8 WDR87 TBL2 CCDC87 CCDC157 SHCBP1L NCOR1P1 TERB2 TRIP12 DNAAF8 SRRT LINC01015 CHODL RAE1 C9orf43 SRRM2-AS1 NUP214 UTF1 DOT1L TTC21A RPL39L LINC01030 HDGFL1
C1orf146 TDRD6 SPESP1 SPATA33 GLB1L FTHL17 CCER1 PLEKHG4 LINC00466 VCX LINC01815 CBX2 LEF1-AS1 DMC1 AACSP1 DPPA4 TSPY3 YBX2 USP26 FAM228A SLC6A10P GTSF1 AGBL5 GAB4 TPRX1

Transcription factor: RHOXF2 (Rhox homeobox family member 2)
